Positive Regulation of Triglyceride Metabolic Process (GO:0090208)
Homo sapiens, Enrichr library GO Biological Process 2026

Set type: genes annotated to a Gene Ontology biological process
Resource: http://www.geneontology.org/

Genes (19):
APOC2, APOA4, NR1H3, APOA5, LDLR, AADAC, SREBF1, GPLD1, CTDNEP1, APOH, ABHD5, DAGLB, PLIN5, SCARB1, NR1H2, CNEP1R1, MFSD2A, SLC27A1, KAT5
